Organism: Bos taurus
Source: Gene Ontology annotations
Aspect: molecular function
Evidence codes: IEA electronic annotation

Genes annotated directly (1):
- PARP16 (poly(ADP-ribose) polymerase family member 16): enables, IEA

GO term: NAD+-protein-lysine ADP-ribosyltransferase activity
Catalysis of the reaction: L-lysyl-[protein] + NAD+ = H+ + N(6)-(ADP-D-ribosyl)-L-lysyl-[protein] + nicotinamide.
Identifier: GO:0140804
Parent terms: is a NAD+-protein mono-ADP-ribosyltransferase activity
